Disease: Marshall-Smith syndrome
Species: Caenorhabditis elegans
Database: Alliance of Genome Resources disease annotations
Description: A syndrome that is characterized by advanced bone age, failure to thrive, respiratory problems, dysmorphic facial features, and variable mental retardation.
Identifier: DOID:0050858
Synonyms: MRSHSS
Parent terms: is a septooptic dysplasia; is a bone development disease; is a syndrome; is a Multiple Abnormalities; is a Craniofacial Abnormalities
Evidence codes: IEA electronic annotation

Associated genes (1):
- nfi-1 (Nuclear factor I family protein): implicated via orthology, IEA based on NFIX (Hsa)
